Gene list: Sulfotransferase
Organism: Homo sapiens
Source: Harmonizome dataset InterPro Predicted Protein Domain Annotations
Set type: protein domain
Association: protein-protein domain associations by sequence similarity to domain signatures
Measurement: association by computational motif search
Link: https://www.ebi.ac.uk/interpro/entry/IPR005331

Genes (12):
- CHST10 (carbohydrate sulfotransferase 10)
- CHST11 (carbohydrate sulfotransferase 11)
- CHST12 (carbohydrate sulfotransferase 12)
- CHST13 (carbohydrate sulfotransferase 13)
- CHST14 (carbohydrate sulfotransferase 14)
- CHST8 (carbohydrate sulfotransferase 8)
- CHST9 (carbohydrate sulfotransferase 9)
- HS2ST1 (heparan sulfate 2-O-sulfotransferase 1)
- HS6ST1 (heparan sulfate 6-O-sulfotransferase 1)
- HS6ST2 (heparan sulfate 6-O-sulfotransferase 2)
- HS6ST3 (heparan sulfate 6-O-sulfotransferase 3)
- UST (uronyl 2-sulfotransferase)
